# negative regulation of metallopeptidase activity

Organism: Homo sapiens
Source: Gene Ontology annotations
Aspect: biological process
Evidence codes: IDA direct assay

Any process that stops, prevents or reduces the frequency, rate or extent of metallopeptidase activity.

Genes annotated directly (3):
- MMP2 (matrix metallopeptidase 2): involved in, IDA PMID:21839835
- TIMP1 (TIMP metallopeptidase inhibitor 1): involved in, IDA PMID:9573338
- TIMP2 (TIMP metallopeptidase inhibitor 2): involved in, IDA PMID:21839835; IDA PMID:9573338

Complexes and other annotated entities (1):
- MIMP2-TIMP2, metalloproteinase inhibition complex: involved in, IDA PMID:21839835

Identifier: GO:1905049
Synonyms: down regulation of metallopeptidase activity; down-regulation of metallopeptidase activity; downregulation of metallopeptidase activity
Parent terms: is a negative regulation of peptidase activity; is a regulation of metallopeptidase activity
